# LMLN

Organism: Homo sapiens
Source: miEAA, NPInter mature

microRNAs (21):
hsa-miR-130a-3p hsa-miR-4289 hsa-miR-19a-3p hsa-miR-6835-3p hsa-miR-4295 hsa-miR-454-3p hsa-miR-410-3p hsa-miR-26a-2-3p hsa-miR-130b-3p hsa-miR-374a-3p hsa-miR-3666 hsa-miR-301b-3p hsa-miR-1297 hsa-miR-4465 hsa-miR-26b-3p hsa-miR-19b-1-5p hsa-miR-656-3p hsa-miR-548p hsa-miR-3074-3p hsa-miR-301a-3p hsa-miR-374b-3p
